microRNA set: ubiquitin-dependent protein binding (GO:0140036)
Species: Mus musculus
Database: miEAA, GO Annotations indirect mature

microRNAs (8):
- mmu-miR-106a-5p
- mmu-miR-155-3p
- mmu-miR-15a-5p
- mmu-miR-17-5p
- mmu-miR-20a-5p
- mmu-miR-30e-5p
- mmu-miR-335-3p
- mmu-miR-93-5p
